Organism: Homo sapiens
Source: Enrichr library TISSUES Experimental 2025
Set type: genes or proteins expressed in a tissue or cell type
Resource: https://tissues.jensenlab.org/Search

Genes (1715):
S100A5, WDR20, EME1, AGAP3, NT5C3B, ERLIN2, GLRX3, SUN2, KIN, SLC4A9, CA8, CLSTN2, ANKLE2, RAN, POTEH, FAM180A, RAB27B, TMEM256, ZNF512, KLKB1, ZFP1, LNPEP, TXNDC16, RAB39B, SH3TC1,
CHRDL1, IFT22, ZNF267, SNX18, PFKM, LACTB2, RLF, NETO1, ADCYAP1R1, COX7A2, CS, OLA1, KLF3, PLA2G4D, GLYR1, HACE1, SELE, AGO3, MDM2, FZD9, PLEKHO1, RPL27, TXLNA, HLA-B, SH2D7,
SENP5, ATP5MF, AQR, OCRL, SHTN1, TP53INP2, PRDX1, ZNF141, ATP5F1A, ZFR, ADGRL2, UIMC1, TIMP1, USF2, DNER, CNNM2, LRRC4, TCIM, LRRC9, CAMLG, KDM4C, EID2, H2AC19, NCOA5, SLC2A13,
TLCD2, YPEL3, KCND2, PIF1, SUCLG2, ZNF616, NELFCD, AMH, PSMD4, SCARF1, TM6SF1, RPL5, SNRNP40, BUD13, TRMO, YPEL2, ARV1, SURF6, EHBP1L1, ACAA1, TMED10, TTC5, CDYL, WDR3, FGFBP3,
ZNF224, DNM3, GABRG2, NOL10, MCMDC2, AP2M1, ZNF281, ZNF841, TRAPPC10, ZNF555, LHX1, STK33, RTN4, SARAF, ZZZ3, DENND4A, PNMA1, ANAPC5, IL13RA2, ORMDL1, RPF1, GABRA5, CAPRIN2, MLIP, PROCR,
INPP5F, PITPNM3, SLC25A18, RIMS3, PNPLA8, SNRPE, GPAT3, ARGLU1, RUVBL2, BLCAP, NCAN, SIRT2, TRIML1, PIK3R2, TAF9B, LY96, CPSF6, MRPS22, GABRA4, RBM39, CCDC88A, DCN, TMED2, SPINT2, PRRX1,
ABLIM1, ZNF568, SPTY2D1, KASH5, GTF2E1, TEX35, GYG1, FYTTD1, UBFD1, UQCRB, ABCG4, ACBD6, EVI5, FNDC4, TWF1, ZNF136, SF3B1, MAP4K4, RPL10L, ZCRB1, SNORC, SMURF2, FDFT1, CNN1, MAP7D1,
AMOT, LAMTOR5, H2AC7, TM9SF2, EDA, PANX1, KCNIP4, LRRC46, UBTD2, PCBD1, SLC39A12, ZRSR2, SPDL1, IAH1, SCOC, GLYATL3, FSTL1, NPTXR, GGACT, UBL3, ALDH2, PAK1IP1, ZNF398, RUNDC3A, BLVRA,
SUPT4H1, FUT4, BOD1, SYNJ2BP, SHC2, HASPIN, MLF2, ATP5MC3, RPRML, NFKB1, SPRYD7, RNF8, CLPTM1, BAZ1A, CCKAR, RGS4, HPCAL4, MAPT, MRPS21, CD99, TCF25, HSPA9, MAP3K4, KRT18, CLASP2,
NDUFB10, ANKH, GABRB3, ZNF84, RPL29, CABP7, EXOC6B, ZNF121, RAD23B, IRF9, RAB30, EPHA1, RPL14, TRIM2, ZNF429, SH2D3A, CLDN15, HLA-E, HHIP, HENMT1, TMEM101, GON4L, ANAPC10, CARD14, NKAIN2,
RRAGB, NKIRAS1, ARRB2, HOOK3, OAT, DMTN, JAM3, LIMA1, MAP7, NDUFA10, CPSF7, ARPC5L, SEMA4C, GPS2, RAB3B, APBA1, BICRAL, PMM2, ABHD17A, KCNJ6, CCDC12, RPS21, GLYCTK, BBS10, PBDC1,
SLC25A2, PAQR6, HERC6, NUP98, HNRNPA2B1, NSG1, PUS3, PLEKHA2, TRPS1, LMNB1, UNC119B, CLEC3A, SRPRB, FAM3C, ZNF284, CAMK1D, ZNF627, AMOTL1, ABI2, ZMAT4, TRIO, TMED8, GTF2I, PNMA8A, ANKLE1,
SAMTOR, MAP1LC3A, NFX1, DSCC1, SVIL, TPT1, LIPN, CADM1, DROSHA, RAD51C, TGFB2, ASRGL1, RBSN, BATF2, AIG1, NLRP12, MRPL58, ERICH1, PSMD8, UQCRFS1, GTF3C3, GMFG, CNOT4, RPS3, ADGRF4,
NOC3L, PEG10, CREBRF, CBLL1, ADAM17, TFPT, MTCH1, RABGAP1, PPP3R2, PCSK4, TPP2, PFKP, PSPC1, SERF2, ZNF683, KLHL24, ZDHHC22, ANGEL2, UCK2, FAM227A, ATP5F1E, FOCAD, FGFR3, NEIL2, ADIPOR2,
MRPL52, MRGBP, KCNB2, SKOR1, PLEKHH1, ITSN2, CT83, RNF169, HMGB3, KCNA2, CTSZ, DBH, NR2C1, TECPR2, HMGB1, GOLGB1, TOMM20, PCDH7, LDOC1, RPL7L1, HTR1D, NOL8, ARNT2, BHLHE22, ZNF80,
GPATCH2, GPRASP1, TMEM167B, VOPP1, ZNF583, ZNF138, SSTR3, COX6C, ZNF518B, GLI2, SEC11C, NAIP, CENPU, JAKMIP2, DHRS3, YPEL4, TMEM35B, GARIN6, EPB41L3, PLSCR5, KTN1, GAS7, WBP4, SEPTIN2, INO80B,
LNPK, OLFM1, RCAN3, H2AP, PHF14, RAB8B, CMTM1, CREG1, FBXO11, NUPR1, GSTA4, MMD, KLHL36, COPS5, FBXO32, ZNF441, S1PR5, S100A13, MRPL51, FASTKD2, PPDPF, ITFG1, UQCR10, IL1RAPL1, ATP5PF,
UBA2, FBXL20, ZNF713, RPS6KB2, CDKN2D, NDUFA11, NPAT, PNMA5, PAQR8, TENM3, ARF3, GSK3B, EIF3CL, DENND2C, S1PR1, ERBIN, FRMD4A, LIFR, RPL13A, SKP1, MINDY4, RPL26, RND1, NDFIP2, PPP1R13L,
ARMCX5-GPRASP2, GRIN2B, RAB12, ANXA2R, COX5B, KCNMB4, NME5, ZNF675, NACA, EVI2A, NAPEPLD, UCHL1, CCDC3, TAF3, CCAR2, ZNF559, TFPI2, ZNF711, PEX10, THRSP, ATP1A4, MORF4L2, HSPB1, NRN1, SOX5,
WBP2, SLC20A2, BEX4, TXNL4A, ADGRV1, PRDM5, LMTK2, ATP6V0E2, TMEM192, GET1, MSX2, ENDOG, ATP5PD, STXBP5L, ACO2, FES, SLC26A4, ZNF146, UBL5, HIGD1A, GAP43, P4HTM, TOMM7, NT5DC3, RDH14,
ZNF254, RBM18, RWDD3, SRSF11, FBXO30, MRPL43, CGNL1, CDK5R1, APP, ANKRD28, RAP1A, RPL36AL, APBB1IP, SQSTM1, AIFM1, STX4, UTS2, KDM4E, SLC44A2, LAPTM4B, PNPLA7, MAGEA11, DPPA2, CEP72, RPS28,
TMEM178A, SRSF1, DYNLL1, HS6ST1, MRPL34, SESTD1, ATP5MK, ZNF664, MAK16, USP8, HNRNPAB, BIRC7, AIF1L, RGMB, GFPT1, KARS1, CIRSR, SCGB2B2, PSMG4, IARS1, FMNL2, VWA2, MARCKS, FBXO9, GRK3,
TULP4, MT1X, CDC25C, CD38, UHMK1, PRG2, CCSAP, ST3GAL2, G3BP2, NCOA2, GMDS, ABLIM3, RAP2C, NUB1, TMSB10, SLC7A14, CAPNS1, FPGT-TNNI3K, OR52E2, GNG3, CFAP126, GJC3, CCDC102A, EYA3, MYEF2,
FKBP3, GOLT1A, SOD1, SRP9, GFI1, UTP3, KCTD1, MAP1B, ETV4, RPL35A, EMP3, HSPA1A, MARCHF10, CABP5, UGDH, SLC39A10, PLCB1, TSLIG3B, SRSF9, PTN, MDC1, MT1F, URI1, PTPRS, PACC1,
FRS2, TRIR, ARMH4, LRRTM4, ATCAY, ACTL6A, MYL12B, CPLX2, HLA-DRA, SPIN2A, NQO1, KCTD12, LRFN5, ZNF292, ZNF223, HS3ST4, RBAK-RBAKDN, CACNG1, OR4C3, MYB, TMEM59, GPRASP2, OLFML3, ABCG5, ZBTB14,
POTEC, ORMDL3, GRIA4, PHF5A, PCNX1, BABAM2, BCAP29, ANKRD12, FAM193A, TAX1BP1, NAB1, SEC11A, RPS18, KDR, PLEK, NHLRC2, ESF1, GDE1, PIDD1, RAB9B, PPP2R1A, FFAR4, BMF, ADAMTS1, SSMEM1,
CHI3L1, CREG2, OBP2A, H2AC14, HSP90AA1, CDC42BPB, PHYHIP, RBBP6, CD81, ZIC1, MYO19, PDCD7, COPRS, ACBD7, PEX19, HDGF, SMG7, CD200, DCTN3, AP1G1, EMX1, ZNF586, HNRNPD, FAM13C, NME2,
LY6H, PHAX, LPCAT1, CA13, DPYSL2, EBPL, LYST, RPP38, PSME3, HDGFL2, WNT3A, SSBP3, FAM107B, KRTCAP2, BFAR, NFIX, TNFRSF11A, PREX2, SET, OBI1, ASTL, DPY19L3, NDUFS6, EGLN3, SF3B2,
RGS2, IREB2, RHOD, CAMK2N1, SLC30A9, KMT2E, H3-3B, EVI2B, CCDC47, NDUFV2, TXNDC8, PIP5K1B, HDAC9, ZBTB47, ATOX1, TTL, SPZ1, PIK3AP1, RPL18, SFTPA2, RAP2B, ERH, SLC39A14, IGFBP6, FAM186A,
ZNF160, DDAH1, PNMA8B, LHFPL3, VAMP3, ARHGEF9, SNAI1, KIAA0232, ANP32B, TMEM47, TLR9, NTRK2, ATP5PO, CACUL1, DOC2A, KCNK12, MEF2D, MYL6, NRG3, DCTN2, SMIM19, LOC102723553, CALM2, CLYBL, HIF1AN,
HS3ST5, UBLCP1, BLOC1S2, GTF2A2, SCN8A, ZNF611, PRPS2, PREB, NRXN3, RPS7, CAPN6, MANBAL, GPR37, FAM81A, SELENOW, RNF145, ZNF570, HCN1, PARPBP, FGD4, TNFSF18, ZBTB18, CCNB1IP1, MRFAP1L1, PPIB,
TMEM130, NDRG1, RNF168, ARAP2, CCDC42, ARHGAP32, RBBP7, GATA4, SLC16A1, GARS1, ZNF34, S100A8, CCDC185, SERP1, AMDHD1, RIPPLY3, OCIAD1, GABBR1, STC2, AIF1, DSE, LOC100288966, SULF1, DDX52, COXFA4,
POTEG, CELF2, HNRNPH3, JDP2, TCEAL4, CCNK, DIS3L, FBXL5, ZNF880, ATP5ME, PITPNB, SNTB1, MT1A, COQ3, RAB24, BEX3, NHEJ1, MTMR14, TBL3, MIER1, CTNNAL1, SERTM1, NDUFB11, ANKRD13A, SPECC1,
AHCYL2, PNRC2, NDUFB5, GOLIM4, SERPINB1, SLC6A1, SWAP70, LCT, NGDN, CES3, NDUFC1, ATP5MC2, SOSTDC1, PRR13, NUP210L, OR2K2, CNTNAP1, PLSCR1, TNRC6C, COX7B, ZNF430, NEURL1B, SPIDR, CDKN1B, WASHC5,
TSC22D1, ZNF117, VHL, MTMR2, KRT37, COX5A, QDPR, ABAT, ZFP90, ABCB7, BBS2, NHP2, U2SURP, PAFAH1B1, ZNF256, CLCN6, ZNF644, RAB7A, LYSET, LEKR1, ST3GAL4, NPSR1, AQP11, FUS, MIS12,
ZNF92, TMEM167A, TBR1, CDC25A, ATP6V1G2, LIN28A, NXPE3, SEC61A2, RPL31, BRINP2, XRCC6, GPD2, ITM2C, MMADHC, MT3, ERP29, TRABD, SPARCL1, IGFLR1, TSPAN3, DNAJC13, NSMF, WDR35, A4GALT, NUCKS1,
NME7, BARHL1, ARPP19, GZF1, CAVIN1, NLRP1, DDI2, WDR18, ESR2, NDUFS5, PRRT1, KLHL25, TCN2, KAZALD1, DOCK4, PPP2CA, YME1L1, EPHA7, GRWD1, SKIL, PES1, KNOP1, PCDH9, HAUS8, DENND1A,
DGKG, FOXK1, RBFOX2, ATP6V1B2, TTC17, PSD3, GRPEL1, PPT1, RSU1, NSG2, TSPAN32, PIM3, NONO, SMARCD3, LRRC70, APOBEC3A_B, RNF41, ATP6V0C, EMB, MTA2, EPHB6, ZFP91, F13A1, NOP53, ALG2,
KMT2C, ABI1, UGP2, TNK1, APOD, MOXD1, CALML3, TPI1, ZNF260, AP3S1, ZBTB43, LINGO1, HBG1, GRM8, NPM1, CDK8, HECW1, AGMO, SLC71A1, PRPF31, ACAD9, EEF1D, TRPV4, EDF1, MAGED1,
CDK15, YIPF7, HSDL1, CXCR4, OTOP1, VAMP2, COG2, DDX23, UBTF, ZNF445, PEAK3, NR5A2, SLC2A12, ZSCAN2, MAT2A, COQ2, TM7SF3, RP9, NDUFA3, ERCC5, ATL1, NEDD4L, ANKRD30A, PTDSS1, OPALIN,
RAP1GDS1, MT2A, FBXW2, AP3M1, MAPK4, AREL1, UQCC5, OR6F1, LTB4R2, SELENOF, USP39, CEBPD, MSANTD3, KAT6B, TMEM42, CEPT1, RUBCN, EMC4, AGPAT4, CBLL2, MRPL21, H3C13, REEP1, SAP30, SEC13,
POLR2L, SYNPO2, ZNF233, OVOL1, EIF4A1, SWSAP1, ARPC3, NPTX1, QKI, FAM219B, HINT2, RPS25, AP3D1, SUPT3H, YAP1, DDR1, EPHA5, OMG, CADPS, CALHM3, SERPINE2, EPC2, TXNDC5, CD63, CYP2W1,
MORN2, EFNA2, RAB13, RPL39, ARF4, SMN2, TCEAL8, CYBRD1, KRT222, SLBP, RBM28, FCGR1A, MAGEH1, SRGN, UBE2E1, CANX, TLE5, SEMA6D, P4HB, CEP43, EFNA4, KLHDC2, SELENOI, PIGL, STX1B,
PSMC3IP, P2RX1, ADAMTS4, PMP2, TMEM14B, PADI2, ANO10, NUP205, HSPA4L, LMBRD2, GCNT7, ABLIM2, ABHD17B, DGAT2, GCC2, XRN2, BAHCC1, CALM3, AKAP5, CLTA, AKAP10, THBS1, OAZ1, H2AC21, LRP11,
OVOL3, ANTXR1, CINP, PRR14L, DENND2A, RPL37A, NUS1, HLA-DPA1, KLHL42, ERICH3, NLGN3, CABCOCO1, SPATA13, RPSA, STX16, GVQW3, GNB1L, RPL37, HIRIP3, TMEM127, INPP1, CNTNAP5, RAB11FIP4, SYNPR, BATF3,
TGFBR1, EIF1B, SH3BP5, ADGRG1, KLHL12, GAN, MRPL16, TMC3, SLC25A40, KAT7, MED20, ZNF23, HSPA1B, GPR37L1, TGFB1, BCCIP, NFAT5, GRIN3A, RIMKLB, FCGR3B, PHKG2, HMGN3, THRAP3, MDH2, GMFB,
TTYH2, GADD45G, TNS3, TOM1L2, PARG, EPB41L5, RPL36A, HAX1, AGPAT1, IFNB1, PPT2, PTBP3, COL4A2, EIF4A2, PLEKHB1, NAA30, CDCA7, RGS1, PLCL2, GNG7, SLC36A4, HDGFL3, PSMC5, UQCRC1, ZNF544,
HBB, COX16, CCT3, PALM3, PARP3, H3-4, SYNGR2, DERL1, CDK13, ALLC, ARHGEF26, MED11, UBE2Q1, GPM6A, PLEKHB2, TOPORS, PTF1A, LMBRD1, CMIP, HNRNPA1, CACNB4, FGF1, ZHX3, NUMA1, ZNF581,
PSMC6, PIGC, VPS33A, EFHD2, NRGN, UBQLN4, LRPAP1, ABHD2, RNF181, PPP2CB, TNS1, ZNF483, ITPRIPL2, FUNDC1, NABP2, ARID4A, NDUFS2, ACADSB, SNTG1, NEUROG2, COX7A2L, ATP6AP2, SLC25A27, AGBL2, NMNAT2,
MSMO1, MRPL46, GFAP, JPH4, SRI, RPL23, ZDHHC21, PMFBP1, LKAAEAR1, MEOX1, BPIFB6, S100A12, EIF3K, KCNJ9, SGO1, RAD21, TFCP2, WDR82, BCLAF3, EPM2AIP1, WDR37, OR4K15, CATSPERG, HNRNPH2, ZBTB10,
ARRDC3, DNAJC16, RPS6KC1, GTF2H1, TAGLN3, FRRS1L, RAET1E, FAM107A, SLCO1A2, CNOT11, SEMA4G, KCTD10, MSI2, TSR1, RARRES2, STK24, TTC21B, NDUFA5, HNRNPK, FAM220A, MRTFB, CDKL2, SLC17A6, GDAP1L1, DCAKD,
PGK1, COX4I1, SVOPL, SERINC3, TMEM205, ZYG11B, NDUFAF8, ENSA, EPDR1, COPG2, MROH9, TEF, SFXN1, RPL35, NUDC, IL17D, KMT5C, KCTD9, RPL30, TTR, GLT6D1, RPL9, IFT52, DYNC1LI2, TCEA1,
GLO1, PTPN2, SORT1, MS4A12, KCNV1, VSNL1, CENPC, RBM44, PRKDC, AKAP6, CBY1, SPHKAP, DRC9, HLA-DRB3, FKBP11, SH3RF1, ADGRG7, COL23A1, CD163, UBE2D3, ZNF365, LONRF2, JAKMIP1, ANKRD50, BEX5,
RAB40B, FAM168B, CCDC66, TPPP3, PDS5B, LGI1, SYS1, PRDM2, ALMS1, TMEM181, SMIM15, PLEKHA6, PFDN1, FOXG1, FABP6, DNAH10, SLC19A1, TMEM11, SSTR2, RPL22, DPEP1, BMPR1A, DNAJC25, COX6B1, TKT,
ZKSCAN1, PRDX2, ROCK2, CORO1C, TAGLN2, CD59, GJD4, NFXL1, ST6GAL2, NTHL1, CDK9, GJA1, OLFM3, BRCC3, TOMM22, AP3S2, HPCA, SMIM43, UACA, OR2D3, TRPM6, VPS29, FGF12, H2AC1, RPL6,
SOAT1, DDC, PKIA, SUSD1, ATP6V1E1, TRIM37, TTC33, WASF1, PIGQ, RHOB, NPTN, PSMD14, PEBP1, POLE4, LIN7A, TRPM3, IFFO2, NNAT, RSPH10B, RPS27L, MYL9, RPL22L1, KLHL2, CACNG3, BASP1,
FCRL3, RNPS1, ANO6, NDUFAB1, DYNLL2, CNTN1, ZNF280A, DNAJC18, ZNF418, FGFR1OP2, ZNF708, TRMT10C, KCNMA1, CEP250, KCNJ12, ELAVL2, MAP3K19, CAP1, NUDT5, KRT71, CWC22, PIP4P2, RPS2, PSMD2, ANO5,
ARPC5, ZNF33A, ZSCAN18, UBQLN2, HSPA5, ZNF623, NCKAP1, LYPD1, CES5A, SRP14, TMBIM6, GRIA3, PPP1R37, DNASE1L3, MYL12A, AKAP12, MGST3, ZNF844, FANCE, TRPM1, OAZ2, RMP64, ZNF222, PDK4, ZNF329,
C1QL3, HSP90B1, MDM4, SLC29A2, ZNF506, MORN4, LLPH, VPS13D, TMEM9, PCID2, SYT4, DDX39B, CPLX1, DRC7, GNPTG, SLC60A1, RPS14, DSTN, HMG20B, DOC2B, FBXO46, BSX, RAD51B, PIBF1, PTPRG,
COA5, SNX13, KIF1A, ASTN1, SLC25A46, PITPNA, LBX1, QTMAN, SERPING1, FST, ALKBH5, NCOA4, LSM3, ZC3H18, MORC3, EPS15L1, CPE, BCAS3, SYNGR1, BHLHE41, VAT1, UTS2B, TMEM35A, TAFA2, ZKSCAN8,
SURF4, GDF6, TRIQK, RUNX1T1, BPGM, RPL19, ABCA2, NAE1, CNBP, NNT, CCDC30, OPHN1, ADCY4, PDCD2, CCDC85B, SLC17A7, PRKAG2, CISD2, DCAF4, PVR, MAP6, GPR75-ASB3, RRAGA, HELZ, LMAN1,
ATP6V1H, CSRNP3, NPC1, CLIC6, ING4, RAB43, RNASE11, FILIP1, PPP3CB, TMEM50A, BPNT2, PIR, C1S, MZF1, ZNF43, SRPK3, MAP9, SERF1A, ATP5F1C, ADGRG3, HLA-A, DCAF12, PLEKHG4, APLP2, CIPC,
GPR150, TMSB4X, TMEM14C, ZNF808, GSTO1, MRPL32, ZNF608, TMEM14A, MEA1, KRT14, ZFP36L2, FARSB, HYCC1, FBXO2, APMAP, THOC5, CDH18, FIBIN, GABARAP, HNRNPA3, ASH1L, HS2ST1, PMCH, SDCCAG8, TAS1R1,
ITM2B, SLC27A1, RPS27, SAMD15, ETV5, HTATSF1, IL13, CDT1, EHD3, RAB3IP, EMC8, UBXN7, LCA5, ADAMTS20, CELF1, UPF2, DNAJB11, CIAO1, FOXD3, SMNDC1, COBLL1, PIP4K2A, KLHL20, ZNF14, ENKUR,
PUSL1, IDS, ATP1A3, IFIT3, ZNF846, ACER3, PACSIN1, ANO7, PXK, RPL7, MZT1, RPS3A, GOLPH3L, NOP58, DNAJC15, GRIN2A, TRAP1, EN1, DTNB, EXOSC2, CLIP4, CRKL, SVBP, ZNF106, PLAC9,
THBS4, DCUN1D5, PDZD9, ADGRG5, RCAN2, CSNK2B, CIRBP, CWF19L2, SLC39A7, ATP2A2, NAPB, LPL, DCLK1, SLC4A8, RTN3, MRTFA, FAM9A, ZFP62, RTL4, MYEOV, VCPIP1, CA2, MYL6B, TSC22D3, CHSY1,
PI4KA, GJA10, RHOBTB2, KLHL28, CHCHD6, PRICKLE3, KCTD2, CATSPERQ, TNR, SLC12A5, ATP5MG, LHFPL6, ZNF334, SCG5, PSMC2, NUDT10, RNF103-CHMP3, GRM3, MT1H, OMA1, POTEB3, HOMER2, PPP1R18, STMN2, PIAS2,
TGOLN2, COIL, CSTF2T, SPOUT1, CCT7, VAMP1, CHN1, FTL, KCNQ2, MCCD1, MOBP, ALKBH4, STOX2, CUL4A, ITCH, RMDN1, YWHAZ, ORC3, INO80E, FPR1, MRPL1, ZNF100, SLC5A9, ATL3, DDX27,
TCEAL7, SLC25A22, NDUFA12, NALF1, ALDOC, PRKACG, ZNF484, SLC8A1, KCNJ3, BDP1, NEK7, CFL2, TANC2, MLH3, ILF2

Gene set: LIMBIC SYSTEM
